# GO0034451 centriolar satellite

Organism: Homo sapiens
Source: miEAA, miRWalk GO mature

microRNAs (19):
hsa-miR-122-5p, hsa-miR-124-3p, hsa-miR-125b-5p, hsa-miR-1301-3p, hsa-miR-149-5p, hsa-miR-155-5p, hsa-miR-17-5p, hsa-miR-182-5p, hsa-miR-18a-3p, hsa-miR-214-3p, hsa-miR-26b-5p, hsa-miR-32-5p, hsa-miR-320a-3p, hsa-miR-331-3p, hsa-miR-33a-5p, hsa-miR-378a-3p, hsa-miR-423-5p, hsa-miR-484, hsa-miR-615-3p
